Organism: Mus musculus
Source: CellMarker 2.0
Tissue: Colon epithelium
Condition: Colorectum Cancer

Marker genes (1):
- Cdh1 (cadherin 1): experiment (PMID 34548081)

Cell type: Epithelial cell, Colon epithelium, Colorectum Cancer
Cell Ontology: CL:0000066
Papers: Single-cell DNA and RNA sequencing reveals the dynamics of intra-tumor heterogeneity in a colorectal cancer model. BMC biology 2021 (PMID 34548081)
